plasma membrane raft
Gallus gallus, Gene Ontology annotations

A membrane raft that is part of the plasma membrane.

Identifier: GO:0044853
Parent terms: is a membrane raft; is a plasma membrane region
Child terms with annotated genes: caveola (49)
Aspect: cellular component
Evidence codes: IEA electronic annotation; ISS sequence or structural similarity

Genes annotated directly (2):
- GDPD5 (glycerophosphodiester phosphodiesterase domain containing 5): is active in, IEA; ISS
- RECK (reversion inducing cysteine rich protein with kazal motifs): is active in, ISS

Genes annotated directly: located in, IEA (14):
ADD2, CALHM1, CAV2, CDH2, EZR, HAS2, ITGB2, MYO1A, ORAI1, PRKAR1A, PRKAR2A, SKAP1, TRABD2A, TRABD2B

Further genes annotated to more specific terms (48):
PACSIN2, HTR2A, CDH1, BMPR2, SMO, LOC107049991, NOS3, CDH15, DLC1, MURC, LRP8, LOC107051846, SRC, LIPE, CBL, NOS1AP, LRRK2, PLPP2, PLPP1, CAV1, ADRA1B, ADCY8, PTRF, ENTPD1, LRP6,
BVES, KIF18A, SCARB1, TFPI, HCK, JAK2, AQP1, A0A8V0Z6Z5, TRPC4, NOS1, PRKCDBP, CTNNA1, CAV3, PTCH1, TGFBR2, SMPD2, BMPR1A, ADRA1D, VDR, CTNNB1, CD36, KCNMA1, INSR
